siRNA binding
Canis lupus familiaris, Gene Ontology annotations

Binding to a small interfering RNA, a 21-23 nucleotide RNA that is processed from double stranded RNA (dsRNA) by an RNAse enzyme.

Identifier: GO:0035197
Synonyms: small interfering RNA binding
Parent terms: is a regulatory RNA binding
Aspect: molecular function
Evidence codes: IBA biological aspect of ancestor; IEA electronic annotation; ISS sequence or structural similarity

Genes annotated directly (3):
- TLR9 (toll like receptor 9): enables, IEA; ISS
- PRKRA (protein activator of interferon induced protein kinase EIF2AK2): enables, IBA; IEA
- TARBP2 (TARBP2 subunit of RISC loading complex): enables, IEA; IBA

Genes annotated directly: enables, IEA (5):
A0A8I3MZW6, A0A8I3PKA5, AGO2, ARB2A, DHX9
